GO term: negative regulation of muscle organ development
Species: Mus musculus
Database: Gene Ontology annotations
Description: Any process that stops, prevents, or reduces the frequency, rate or extent of muscle development.
Identifier: GO:0048635
Synonyms: down regulation of muscle development; down-regulation of muscle development; downregulation of muscle development
Parent terms: is a regulation of muscle organ development; is a negative regulation of developmental process; is a negative regulation of multicellular organismal process
Regulates: negatively regulates muscle organ development
Child terms with annotated genes: negative regulation of striated muscle tissue development (18)
Aspect: biological process
Evidence codes: IEA electronic annotation; ISO sequence orthology; ISS sequence or structural similarity

Genes annotated directly (2):
- Il6 (interleukin 6): involved in, ISO
- Sfmbt1 (Scm-like with four mbt domains 1): involved in, ISS; IEA; ISO

Further genes annotated to more specific terms (18):
Lef1, Nras, Fgf8, Hdac5, Fgf3, Tsc22d3, Luc7l, Bdnf, Twist1, Sox15, Usp2, Hdac9, Hdac7, Bmp4, Tgfb1, Ybx3, Usp19, Sirt2
